Organism: Homo sapiens
Source: TFLink, small- and large-scale evidence (part 2 of 3)

Targets, continued:
GSTP1, GSX1, GTF2A1, GTF2A2, GTF2B, GTF2E1, GTF2E2, GTF2F1, GTF2F2, GTF2H1, GTF2H3, GTF2I, GTF2IRD2B, GTF3A, GTF3C1, GTF3C2, GTF3C3, GTF3C5, GTF3C6, GTPBP10, GTPBP2, GTPBP3, GTPBP4, GTPBP8, GTSE1,
GUCD1, GUCY1A1, GUCY1B1, GUSB, GVQW3, GXYLT1, GXYLT2, GYG1, GZF1, H1-0, H1-2, H1-4, H2AC11, H2AC12, H2AC20, H2AC21, H2AC25, H2AC4, H2AC6, H2AC7, H2AX, H2AZ2, H2BC11, H2BC12, H2BC17,
H2BC18, H2BC21, H2BC26, H2BC4, H2BC9, H3-3A, H3C1, H4C1, H6PD, HACD1, HACD2, HACD3, HACE1, HACL1, HACL2, HADH, HADHA, HADHB, HAGH, HAPSTR1, HARBI1, HARS1, HARS2, HASPIN, HAT1,
HAUS3, HAUS4, HAUS5, HAUS6, HAUS7, HAUS8, HAVCR2, HAX1, HBP1, HBS1L, HCCS, HCFC1, HCFC1R1, HCFC2, HCN3, HDAC1, HDAC10, HDAC11, HDAC2, HDAC4, HDAC7, HDAC8, HDDC3, HDGF, HDGFL2,
HDHD2, HDHD3, HDHD5, HDIP1, HDLBP, HEATR1, HEATR5A, HEATR5B, HEBP1, HEBP2, HECA, HECTD1, HECTD2, HECTD3, HECTD4, HELQ, HELZ, HELZ2, HEMK1, HENMT1, HERC3, HERC4, HERC5, HERC6, HERPUD2,
HES4, HEXA, HEXB, HEXD, HEXIM1, HEXIM2, HEY2, HEYL, HGH1, HGS, HHAT, HHATL, HHIP, HIBADH, HIBCH, HID1, HIF1A, HIF1AN, HIGD1A, HIGD2B, HINFP, HINT2, HINT3, HIP1, HIPK1,
HIPK2, HIPK3, HIRA, HIRIP3, HIVEP1, HIVEP2, HIVEP3, HJURP, HJV, HK1, HLA-A, HLA-DMA, HLF, HLTF, HM13, HMBOX1, HMBS, HMG20A, HMG20B, HMGA1, HMGB1, HMGB2, HMGCL, HMGN1, HMGN2,
HMGN3, HMGN4, HMGN5, HMGXB3, HMOX2, HNRNPA0, HNRNPA1, HNRNPA3, HNRNPAB, HNRNPD, HNRNPDL, HNRNPF, HNRNPH1, HNRNPH2, HNRNPK, HNRNPL, HNRNPM, HNRNPR, HNRNPU, HNRNPUL1, HNRNPUL2, HNRNPUL2-BSCL2, HOMER2, HOMER3, HOMEZ,
HOOK2, HOXA10, HOXA4, HOXA5, HOXA6, HOXA9, HOXB2, HOXB9, HOXC5, HOXC9, HOXD8, HP1BP3, HPCAL1, HPCAL4, HPDL, HPF1, HPGD, HPRT1, HPS1, HPS3, HPS4, HPS5, HPS6, HPSE, HRAS,
HRH3, HRK, HROB, HS1BP3, HS2ST1, HS3ST3B1, HS6ST1, HSBP1, HSBP1L1, HSCB, HSD11B1L, HSD17B1, HSD17B10, HSD17B11, HSD17B12, HSD17B14, HSD17B4, HSD17B6, HSDL1, HSF2BP, HSP90AA1, HSP90AB1, HSP90B1, HSPA14, HSPA1A,
HSPA1B, HSPA1L, HSPA2, HSPA4, HSPA4L, HSPA5, HSPA6, HSPA8, HSPA9, HSPB1, HSPB6, HSPBAP1, HSPBP1, HSPD1, HSPE1, HSPE1-MOB4, HSPG2, HSPH1, HTATSF1, HTD2, HTR5A, HTRA2, HTT, HUS1, HYAL2,
HYAL3, HYCC1, HYI, HYKK, HYOU1, IARS1, IBA57, IBTK, ICA1, ICA1L, ICAM1, ICAM2, ICE1, ICE2, ICMT, ID1, ID3, IDE, IDH1, IDH2, IDH3A, IDH3B, IDH3G, IDI1, IDS,
IDUA, IER2, IER3, IER3IP1, IER5, IER5L, IFI27L1, IFI35, IFITM1, IFNAR1, IFNAR2, IFNGR1, IFRD1, IFRD2, IFT122, IFT140, IFT172, IFT20, IFT22, IFT25, IFT27, IFT38, IFT43, IFT46, IFT52,
IFT54, IFT56, IFT57, IFT74, IFT80, IGBP1, IGF1, IGF1R, IGF2BP2, IGF2BP3, IGF2R, IGFBP7, IGFLR1, IGHMBP2, IGHV1-3, IGHV3-64, IGLJ5, IGSF9, IGSF9B, IK, IKBIP, IKBKB, IKBKE, IKBKG, IKZF1,
IKZF3, IKZF5, IL12A, IL12RB1, IL13, IL15RA, IL16, IL17D, IL17RA, IL17RD, IL17RE, IL18R1, IL1RAP, IL21R, IL23A, IL27RA, IL2RB, IL4I1, IL4R, IL5, IL5RA, IL6R, IL6ST, IL7R, IL9R,
ILDR2, ILF2, ILF3, ILRUN, IMMP1L, IMMP2L, IMMT, IMPA1, IMPA2, IMPACT, IMPDH1, IMPDH2, INAFM1, INCA1, INCENP, ING1, ING2, ING3, ING4, ING5, INIP, INKA1, INKA2, INO80B, INO80B-WBP1,
INO80C, INO80E, INPP1, INPP4A, INPP4B, INPP5B, INPP5F, INPP5K, INPPL1, INSIG1, INSIG2, INSR, INTS1, INTS10, INTS12, INTS13, INTS14, INTS15, INTS2, INTS3, INTS4, INTS5, INTS6, INTS6L, INTS7,
INTS9, IP6K1, IP6K2, IPMK, IPO11, IPO13, IPO4, IPO5, IPO7, IPO8, IPO9, IPPK, IQCB1, IQCE, IQCH, IQCK, IQGAP2, IQSEC1, IRAG2, IRAK1BP1, IRAK2, IRAK3, IRAK4, IREB2, IRF1,
IRF2, IRF2BP1, IRF2BPL, IRF7, IRF8, IRGQ, IRS2, ISCA1, ISCA2, ISCU, ISG15, ISG20, ISG20L2, ISLR2, ISM1, ISM2, ISOC1, ISOC2, IST1, ISY1, ITCH, ITFG2, ITGA3, ITGA4, ITGA6,
ITGA7, ITGA9, ITGAE, ITGB1, ITGB1BP1, ITGB2, ITGB3, ITGB3BP, ITGB4, ITGB8, ITK, ITM2C, ITPA, ITPK1, ITPKA, ITPKB, ITPKC, ITPR1, ITPR2, ITPR3, ITPRID2, ITPRIP, ITSN1, ITSN2, IVNS1ABP,
IWS1, IZUMO4, JADE1, JADE2, JADE3, JAGN1, JAK1, JAKMIP2, JAM3, JAML, JARID2, JDP2, JKAMP, JMJD1C, JMJD4, JMJD6, JMJD7, JMJD8, JMY, JOSD1, JOSD2, JPT1, JPT2, JRK, JRKL,
JSRP1, JUN, JUND, JUP, KANK1, KANSL1, KANSL1L, KANSL2, KANSL3, KARS1, KAT14, KAT2B, KAT6A, KAT6B, KAT7, KATNA1, KATNAL1, KATNAL2, KATNB1, KATNBL1, KATNIP, KAZALD1, KBTBD11, KBTBD2, KBTBD3,
KBTBD4, KBTBD6, KBTBD7, KBTBD8, KCMF1, KCNA2, KCNA3, KCNAB2, KCNB1, KCNC1, KCNG3, KCNH1, KCNH6, KCNH8, KCNIP2, KCNIP3, KCNJ1, KCNJ11, KCNJ2, KCNK12, KCNK3, KCNK5, KCNN3, KCNN4, KCNQ4,
KCNS2, KCTD1, KCTD10, KCTD11, KCTD12, KCTD13, KCTD16, KCTD18, KCTD19, KCTD2, KCTD20, KCTD21, KCTD3, KCTD5, KCTD6, KCTD7, KCTD9, KDELR1, KDELR2, KDM1A, KDM1B, KDM2A, KDM2B, KDM3A, KDM3B,
KDM4A, KDM4B, KDM4C, KDM4D, KDM5B, KDM5C, KDM5D, KDM6B, KDM7A, KDM8, KDSR, KGD4, KHDC1, KHDC4, KHDRBS1, KHK, KHSRP, KIAA0232, KIAA0319, KIAA0513, KIAA0753, KIAA0930, KIAA1143, KIAA1191, KIAA1328,
KIAA1549, KIAA1586, KIAA1671, KIAA1958, KIAA2013, KIF14, KIF15, KIF16B, KIF18A, KIF1B, KIF1C, KIF20A, KIF20B, KIF21B, KIF22, KIF23, KIF26A, KIF27, KIF2A, KIF2C, KIF3A, KIF3B, KIF4A, KIF5C, KIF9,
KIFAP3, KIFBP, KIFC1, KIRREL3, KIT, KIZ, KLC1, KLC2, KLC4, KLF13, KLF16, KLF3, KLF6, KLHDC1, KLHDC10, KLHDC2, KLHDC3, KLHDC4, KLHDC9, KLHL11, KLHL12, KLHL17, KLHL18, KLHL20, KLHL21,
KLHL22, KLHL23, KLHL24, KLHL25, KLHL26, KLHL27, KLHL32, KLHL36, KLHL42, KLHL6, KLHL7, KLHL9, KLLN, KLRG1, KLRK1, KMT2A, KMT2B, KMT2C, KMT2D, KMT2E, KMT5A, KMT5B, KMT5C, KNL1, KNOP1,
KNSTRN, KPNA1, KPNA2, KPNA3, KPNA4, KPNA5, KPNB1, KPTN, KRABD2, KRABD3, KRABD4, KRABD5, KRAS, KRCC1, KREMEN1, KRI1, KRIT1, KRR1, KRT10, KRT10-AS1, KRT8, KRTCAP2, KSR2, KTI12, KTN1,
KYAT1, KYAT3, L2HGDH, L3HYPDH, L3MBTL1, L3MBTL2, L3MBTL3, LACTB, LAGE3, LAIR1, LAIR2, LAMA3, LAMA5, LAMP1, LAMP2, LAMP3, LAMTOR2, LAMTOR4, LAMTOR5, LANCL1, LAP3, LAPTM4A, LARGE1, LARGE2, LARP1,
LARP1B, LARP4, LARP4B, LARP6, LARP7, LARS1, LARS2, LAS1L, LASP1, LAT, LATS1, LATS2, LAX1, LBH, LCA5, LCA5L, LCK, LCMT1, LCMT2, LCOR, LCORL, LCP1, LDAF1, LDAH, LDB1,
LDHA, LDHB, LDLR, LDLRAD4, LDLRAP1, LEF1, LEFTY1, LEMD2, LEMD3, LENG8, LEO1, LEPR, LEPROT, LEPROTL1, LETM1, LETM2, LETMD1, LFNG, LGALS1, LGALS2, LGALS3BP, LGALS8, LGALS9C, LGALSL, LGMN,
LHFPL5, LHPP, LHX3, LIAS, LIG1, LIG4, LIMA1, LIMD1, LIMD2, LIME1, LIMK1, LIMK2, LIMS1, LIMS2, LIN37, LIN54, LIN7B, LIN7C, LIN9, LINS1, LIPE, LIPT1, LIPT2, LITAF, LIX1L,
LLGL1, LLGL2, LMAN1, LMAN2, LMBR1, LMBR1L, LMBRD1, LMBRD2, LMF1, LMF2, LMLN, LMNA, LMNB1, LMNB2, LMO4, LMO7, LMTK2, LNP1, LNPEP, LNPK, LNX2, LOC102724159, LOC441493, LONP1, LONP2,
LONRF1, LOXL1, LPAR2, LPCAT2, LPCAT3, LPCAT4, LPGAT1, LPIN2, LPXN, LRATD2, LRCH1, LRCH3, LRCH4, LRFN2, LRIF1, LRIG1, LRIG2, LRP10, LRP11, LRP12, LRP2BP, LRP3, LRP5, LRP5L, LRP6,
LRP8, LRPPRC, LRR1, LRRC1, LRRC14, LRRC2, LRRC20, LRRC23, LRRC27, LRRC28, LRRC36, LRRC37A3, LRRC37B, LRRC40, LRRC41, LRRC42, LRRC45, LRRC46, LRRC47, LRRC49, LRRC59, LRRC63, LRRC70, LRRC8A, LRRC8B,
LRRC8C, LRRC8D, LRRCC1, LRRD1, LRRFIP1, LRRFIP2, LRRIQ3, LRRK2, LRRN1, LRSAM1, LRTOMT, LRWD1, LSG1, LSM1, LSM11, LSM12, LSM14A, LSM4, LSM5, LSM6, LSM7, LSM8, LSP1, LSS, LST1,
LTA, LTAP1, LTB, LTB4R, LTBP1, LTBP2, LTBP3, LTBP4, LTC4S, LTN1, LTO1, LTV1, LUC7L2, LUC7L3, LURAP1, LUZP1, LY6E, LY6G5C, LY75, LYAR, LYN, LYPLA1, LYPLA2, LYPLAL1, LYRM1,
LYRM2, LYRM4, LYRM9, LYSET, LYSMD1, LYSMD2, LYSMD3, LYSMD4, LYST, LZIC, LZTFL1, LZTR1, LZTS2, LZTS3, M6PR, MACIR, MACO1, MACROD1, MACROH2A1, MAD1L1, MAD2L1BP, MAD2L2, MADCAM1, MADD, MAEA,
MAEL, MAF, MAF1, MAFA, MAFG, MAFK, MAG, MAGED1, MAGEF1, MAGEH1, MAGI3, MAGIX, MAGOHB, MAIP1, MAK, MAK16, MALSU1, MALT1, MAML1, MAML3, MAN1A1, MAN1A2, MAN2A1, MAN2A2, MAN2B2,
MAN2C1, MANBA, MANBAL, MANF, MANSC1, MAOA, MAP1A, MAP1LC3A, MAP1LC3B, MAP1LC3B2, MAP2, MAP2K1, MAP2K2, MAP2K3, MAP2K4, MAP2K5, MAP2K7, MAP3K1, MAP3K11, MAP3K13, MAP3K14, MAP3K2, MAP3K4, MAP3K5, MAP3K6,
MAP3K7, MAP3K8, MAP3K9, MAP4, MAP4K1, MAP4K2, MAP4K3, MAP4K4, MAP4K5, MAP7D1, MAP9, MAPDA, MAPK1, MAPK11, MAPK14, MAPK15, MAPK1IP1L, MAPK3, MAPK6, MAPK7, MAPK8, MAPK8IP2, MAPK8IP3, MAPKAPK3, MAPKAPK5,
MAPKBP1, MAPRE1, MAPRE2, MAPRE3, MAPT, MARCHF10, MARCHF2, MARCHF3, MARCHF4, MARCHF5, MARCHF6, MARCHF7, MARCHF8, MARCKS, MARF1, MARK3, MARK4, MARS1, MARS2, MARVELD1, MAST1, MAST2, MAST3, MAST4, MASTL,
MAT2A, MAT2B, MATCAP2, MATN1, MATR3, MAU2, MAVS, MAX, MAZ, MBD1, MBD2, MBD3, MBD4, MBD5, MBD6, MBIP, MBLAC1, MBLAC2, MBNL1, MBNL3, MBOAT1, MBOAT2, MBOAT7, MBTD1, MBTPS1,
MBTPS2, MC5R, MCAT, MCCC1, MCCC2, MCEE, MCF2L, MCF2L2, MCFD2, MCL1, MCM10, MCM2, MCM3, MCM3AP, MCM5, MCM6, MCM7, MCM8, MCM9, MCMBP, MCOLN1, MCPH1, MCRIP1, MCRIP2, MCTP2,
MCU, MDC1, MDFIC, MDH1, MDH1B, MDH2, MDM2, MDM4, MDN1, MDP1, ME2, ME3, MEA1, MEAK7, MECOM, MECP2, MECR, MED1, MED12, MED12L, MED13, MED15, MED16, MED17, MED18,
MED19, MED21, MED22, MED23, MED25, MED26, MED27, MED28, MED29, MED30, MED31, MED4, MED7, MED8, MED9, MEF2A, MEF2B, MEF2D, MEGF8, MEGF9, MEI1, MEIS2, MELK, MELTF, MEMO1,
MEN1, MESD, MEST, MET, METAP1, METAP1D, METAP2, METRN, METTL13, METTL14, METTL15, METTL16, METTL17, METTL18, METTL22, METTL23, METTL24, METTL25, METTL25B, METTL26, METTL27, METTL2B, METTL3, METTL4, METTL5,
METTL8, METTL9, MEX3A, MEX3C, MEX3D, MFAP1, MFAP3, MFAP3L, MFAP4, MFF, MFGE8, MFN2, MFNG, MFSD11, MFSD12, MFSD2A, MFSD2B, MFSD6, MFSD8, MGA, MGAT1, MGAT2, MGAT4A, MGAT5, MGAT5B,
MGMT, MGP, MGRN1, MGST3, MIA2, MIA3, MIB1, MIB2, MICAL1, MICAL2, MICAL3, MICALL1, MICALL2, MICB, MICOS10, MICOS10-NBL1, MICOS13, MICU1, MICU2, MIDEAS, MIDN, MIEF1, MIEF2, MIEN1, MIER1,
MIF, MIF4GD, MIGA1, MIGA2, MIIP, MIMS2, MINDY1, MINDY2, MINDY3, MINK1, MINPP1, MIOS, MIPEP, MIS18A, MIS18BP1, MISFA, MISO1, MISP3, MITD1, MIX23, MKKS, MKLN1, MKNK1, MKNK2, MKRN1,
MKS1, MLEC, MLH1, MLKL, MLLT1, MLLT10, MLNR, MLST8, MLX, MLXIP, MMAB, MMD, MMP11, MMP17, MMP24OS, MMS19, MMS22L, MMUT, MNAT1, MND1, MNS1, MNT, MOAP1, MOB1A, MOB3A,
MOB3B, MOB3C, MOB4, MOCS2, MOGS, MOK, MON1A, MON1B, MON2, MORC3, MORF4L1, MORF4L2, MORN1, MORN2, MORN3, MORN4, MORN5, MOSPD2, MOSPD3, MOV10, MPC1, MPC2, MPDU1, MPG, MPHOSPH10,
MPHOSPH6, MPHOSPH8, MPHOSPH9, MPI, MPLKIP, MPND, MPP1, MPP7, MPPE1, MPRIP, MPST, MPV17, MPZ, MPZL3, MRC2, MRE11, MRFAP1, MRFAP1L1, MRM1, MRM2, MRM3, MRNIP, MROH1, MROH6, MROH8,
MRPL10, MRPL11, MRPL12, MRPL13, MRPL15, MRPL16, MRPL17, MRPL18, MRPL2, MRPL20, MRPL21, MRPL22, MRPL24, MRPL27, MRPL28, MRPL3, MRPL30, MRPL32, MRPL33, MRPL34, MRPL35, MRPL36, MRPL37, MRPL38, MRPL39,
MRPL4, MRPL40, MRPL41, MRPL44, MRPL45, MRPL46, MRPL48, MRPL49, MRPL50, MRPL51, MRPL52, MRPL53, MRPL54, MRPL55, MRPL57, MRPL58, MRPS10, MRPS11, MRPS12, MRPS14, MRPS15, MRPS16, MRPS17, MRPS18A, MRPS18C,
MRPS2, MRPS21, MRPS23, MRPS24, MRPS25, MRPS26, MRPS27, MRPS28, MRPS30, MRPS31, MRPS34, MRPS35, MRPS5, MRPS6, MRPS7, MRPS9, MRRF, MRS2, MRTFA, MRTO4, MSANTD2, MSANTD3, MSH2, MSH3, MSH5,
MSH6, MSI2, MSL1, MSL2, MSL3, MSMO1, MSMP, MSRB1, MSRB2, MSRB3, MST1, MST1R, MSTO1, MT-CYB, MT-ND1, MT-ND6, MT2A, MTA1, MTA2, MTAP, MTBP, MTCH1, MTCL2, MTCP1, MTDH,
MTERF1, MTERF2, MTERF4, MTF1, MTF2, MTFMT, MTFR1L, MTFR2, MTG1, MTG2, MTHFD1, MTHFD1L, MTHFD2L, MTHFR, MTHFS, MTHFSD, MTIF2, MTIF3, MTLN, MTMR10, MTMR12, MTMR14, MTMR2, MTMR3, MTMR4,
MTMR9, MTNAP1, MTO1, MTOR, MTPN, MTR, MTRES1, MTREX, MTRF1, MTRF1L, MTRFR, MTRR, MTSS1, MTTP, MTURN, MTX2, MUC1, MUC12, MUC4, MUL1, MUS81, MUTYH, MVB12B, MVD, MVK,
MX1, MX2, MXD1, MXD3, MXI1, MYADM, MYB, MYBBP1A, MYBL1, MYC, MYCBP, MYCBP2, MYCBPAP, MYDGF, MYEF2, MYEOV, MYH10, MYH9, MYL11, MYL12A, MYL12B, MYL5, MYL6, MYL6B, MYLIP,
MYLK, MYNN, MYO18A, MYO19, MYO1B, MYO1C, MYO1D, MYO1G, MYO5A, MYO7A, MYO7B, MYO9B, MYOM2, MYORG, MYPOP, MYSM1, MZB1, MZF1, MZT1, MZT2A, MZT2B, N4BP2, N4BP3, NAA15, NAA16,
NAA20, NAA25, NAA30, NAA35, NAA38, NAA40, NAA50, NAA60, NAA80, NAAA, NAB1, NAB2, NABP1, NABP2, NACA, NADK, NADK2, NADSYN1, NAE1, NAGA, NAGK, NAGLU, NAGPA, NAIF1, NAMPT,
NANOS1, NANOS3, NANP, NAP1L1, NAP1L4, NAPA, NAPB, NAPG, NARF, NARS1, NAT10, NAT9, NATD1, NAXD, NBAS, NBEA, NBEAL1, NBEAL2, NBL1, NBPF1, NBPF11, NBPF12, NBPF14, NBPF19, NBPF26,
NBPF9, NBR1, NCAM1, NCAPD2, NCAPD3, NCAPG, NCAPG2, NCAPH, NCAPH2, NCBP1, NCBP2, NCBP2AS2, NCBP3, NCEH1, NCK1, NCKAP1, NCKAP1L, NCKAP5L, NCKIPSD, NCLN, NCOA1, NCOA2, NCOA3, NCOA4, NCOA5,
NCOA7, NCOR1, NCR3LG1, NCSTN, NDC1, NDC80, NDE1, NDEL1, NDFIP1, NDFIP2, NDOR1, NDRG1, NDRG2, NDRG3, NDST2, NDUFA10, NDUFA11, NDUFA13, NDUFA2, NDUFA5, NDUFA6, NDUFA7, NDUFA8, NDUFA9, NDUFAB1,
NDUFAF1, NDUFAF2, NDUFAF3, NDUFAF5, NDUFAF6, NDUFAF8, NDUFB1, NDUFB10, NDUFB11, NDUFB2, NDUFB6, NDUFB7, NDUFB9, NDUFC1, NDUFC2, NDUFC2-KCTD14, NDUFS1, NDUFS2, NDUFS3, NDUFS4, NDUFS6, NDUFS7, NDUFS8, NDUFV1, NDUFV2,
NDUFV3, NECAB3, NECAP1, NECAP2, NECTIN1, NECTIN2, NECTIN3, NEDD1, NEDD4, NEDD4L, NEDD8, NEDD8-MDP1, NEDD9, NEGR1, NEIL1, NEIL2, NEK1, NEK11, NEK2, NEK3, NEK4, NEK5, NEK8, NEK9, NELFA,
NELFB, NELFCD, NELFE, NEMF, NEMP1, NEMP2, NENF, NET1, NEU1, NEU3, NEURL1B, NEURL2, NEURL3, NEURL4, NF2, NFAT5, NFATC1, NFATC3, NFATC4, NFE2L1, NFE2L2, NFE2L3, NFIA, NFIB, NFIC,
NFIL3, NFKB1, NFKB2, NFKBIA, NFKBID, NFKBIL1, NFKBIZ, NFS1, NFU1, NFX1, NFYA, NGFR, NGLY1, NGRN, NHEJ1, NHERF1, NHLRC1, NHLRC2, NHLRC3, NHLRC4, NHP2, NHSL1, NIBAN2, NIBAN3, NICN1,
NIF3L1, NIFK, NIN, NINJ1, NINJ2, NIP7, NIPA2, NIPAL1, NIPAL2, NIPBL, NIPSNAP1, NIPSNAP2, NIPSNAP3A, NIPSNAP3B, NIT1, NIT2, NKAIN1, NKAP, NKAPD1, NKD1, NKIRAS2, NKTR, NKX3-1, NLE1, NLGN1,
NLGN2, NLGN4X, NLK, NLRC5, NLRP1, NLRX1, NMD3, NME1, NME2, NME6, NME7, NMNAT1, NMNAT3, NMRAL1, NMRK1, NMT1, NMT2, NMUR1, NOAZFP, NOB1, NOC2L, NOC3L, NOL11, NOL12, NOL4L,
NOL6, NOL7, NOL8, NOL9, NOMO3, NOP10, NOP14, NOP16, NOP2, NOP53, NOP56, NOP58, NOP9, NOPCHAP1, NOSIP, NOTCH1, NOTCH2NLA, NOTCH3, NOTUM, NOXA1, NPAS1, NPAT, NPC1, NPC2, NPDC1,
NPEPPS, NPHP1, NPHP3, NPHP4, NPIPB2, NPL, NPLOC4, NPM3, NPPB, NPTN, NPW, NQO1, NR1D2, NR1H2, NR1H3, NR2C1, NR2C2, NR2F6, NR3C1, NR4A1, NR6A1, NRARP, NRAS, NRBF2, NRBP1,
NRBP2, NRDC, NRDE2, NREP, NRF1, NRG2, NRIP1, NRXN2, NSA2, NSD1, NSD2, NSD3, NSFL1C, NSG1, NSL1, NSMAF, NSMCE1, NSMCE2, NSMCE3, NSMCE4A, NSMF, NSUN2, NSUN3, NSUN4, NSUN5,
NSUN6, NT5C, NT5C2, NT5C3A, NTAQ1, NTHL1, NTMT1, NTNG2, NTPCR, NTRK1, NTSR2, NUB1, NUBP1, NUBP2, NUBPL, NUCB2, NUCLEOLIN, NUDC, NUDCD1, NUDCD3, NUDT1, NUDT14, NUDT16L1, NUDT17, NUDT18,
NUDT19, NUDT2, NUDT21, NUDT3, NUDT4, NUDT4B, NUDT5, NUDT7, NUDT8, NUDT9, NUF2, NUFIP2, NUMA1, NUMB, NUMBL, NUP133, NUP153, NUP155, NUP160, NUP188, NUP205, NUP214, NUP35, NUP37, NUP42,
NUP43, NUP54, NUP58, NUP62, NUP85, NUP88, NUP93, NUP98, NUS1, NUSAP1, NUTF2, NUTM1, NVL, NXN, NXPE3, NXPH3, NXT2, NYAP1, OAF, OARD1, OAS2, OAS3, OAT, OAZ1, OBI1,
OBSCN-AS1, OCC1, OCEL1, OCIAD1, OCIAD2, OCRL, ODAD1, ODAD3, ODAD4, ODC1, ODF2, ODR4, OGA, OGDHL, OGFOD1, OGFOD2, OGFOD3, OGFRL1, OGG1, OGT, OIP5, OLA1, OLFM2, OMA1, OPA3,
OPN3, OPRL1, OPRM1, OPTN, ORAI1, ORAI2, ORAI3, ORC1, ORC2, ORC3, ORC4, ORC5, ORMDL1, ORMDL2, ORMDL3, OS9, OSBP, OSBP2, OSBPL11, OSBPL1A, OSBPL5, OSBPL6, OSBPL7, OSBPL8, OSBPL9,
OSCP1, OSER1, OSGEP, OSGEPL1, OSGIN2, OSM, OST4, OSTF1, OSTM1, OTUB1, OTUB2, OTUD1, OTUD3, OTUD4, OTUD5, OTUD7A, OTUD7B, OTULIN, OXCT1, OXLD1, OXNAD1, OXSM, OXSR1, P2RX1, P2RX5,
P3H1, P4HA1, P4HB, PA2G4, PAAF1, PAAT, PABIR1, PABIR2, PABPC1, PABPC1L, PABPC4, PABPN1, PACC1, PACRG, PACS1, PACSIN2, PAF1, PAFAH1B1, PAFAH1B3, PAFAH2, PAICS, PAIP2B, PAK1, PAK1IP1, PAK4,
PALB2, PALD1, PALLD, PALM, PALM2AKAP2, PALS2, PAM, PAM16, PAN2, PAN3, PANK1, PANK2, PANK3, PANK4, PANX1, PAOX, PAPOLG, PAPSS1, PAQR3, PAQR4, PAQR8, PARD3, PARD6A, PARD6B, PARG,
PARK7, PARL, PARN, PARP1, PARP10, PARP11, PARP12, PARP14, PARP15, PARP16, PARP2, PARP3, PARP6, PARP8, PARP9, PARPBP, PARS2, PASK, PATL1, PATL2, PATZ1, PAWR, PAXBP1, PBK, PBX3,
PBX4, PC, PCBD2, PCBP1, PCBP2, PCBP3, PCBP4, PCDH1, PCDH9, PCED1A, PCF11, PCGF1, PCGF3, PCGF5, PCID2, PCLAF, PCM1, PCMT1, PCMTD1, PCNA, PCNP, PCNT, PCNX1, PCNX2, PCNX3,
PCNX4, PCOLCE, PCSK4, PCSK5, PCSK7, PCTP, PCYOX1, PCYOX1L, PCYT1A, PCYT2, PDAP1, PDCD10, PDCD11, PDCD2, PDCD5, PDCD6, PDCD6IP, PDCD7, PDCL, PDCL3, PDE10A, PDE12, PDE2A, PDE3B, PDE4A,
PDE4C, PDE4D, PDE4DIP, PDE5A, PDE6B, PDE6D, PDE8A, PDF, PDHX, PDIA3, PDIA6, PDIK1L, PDK1, PDK2, PDK3, PDLIM2, PDLIM5, PDLIM7, PDP1, PDPK1, PDS5A, PDS5B, PDSS1, PDXDC1, PDXK,
PDXP, PDZD11, PDZD2, PDZD7, PDZD8, PEAK1, PEAK3, PEBP4, PEDS1, PEDS1-UBE2V1, PEF1, PELI2, PELI3, PELP1, PEMT, PER1, PER2, PER3, PES1, PET117, PEX1, PEX10, PEX11G, PEX12, PEX13,
PEX14, PEX19, PEX2, PEX26, PEX3, PEX39, PEX5, PEX5L, PEX7, PFAS, PFDN2, PFDN4, PFDN5, PFDN6, PFKFB2, PFKFB3, PFKFB4, PFKL, PFKM, PFKP, PFN1, PFN2, PFN4, PGAM1, PGAM5,
PGAP1, PGAP2, PGAP3, PGAP4, PGBD1, PGBD2, PGBD4, PGBD5, PGD, PGGT1B, PGK1, PGM1, PGM2, PGM2L1, PGM3, PGP, PGPEP1, PGRMC2, PGS1, PHAF1, PHAX, PHB1, PHB2, PHC1, PHC2,
PHC3, PHF1, PHF10, PHF11, PHF12, PHF13, PHF14, PHF19, PHF20, PHF20L1, PHF21A, PHF23, PHF5A, PHF7, PHF8, PHIP, PHKA1, PHKA2, PHKB, PHKG2, PHLDA1, PHLDA3, PHLDB2, PHLPP1, PHOSPHO1,
PHOSPHO2, PHPT1, PHRF1, PHTF1, PHTF2, PHYH, PHYKPL, PI16, PI4K2A, PI4KA, PIANP, PIAS1, PIAS2, PIAS3, PIAS4, PIBF1, PICALM, PICK1, PIDD1, PIERCE1, PIERCE2, PIF1, PIGB, PIGBOS1, PIGC,
PIGF, PIGG, PIGH, PIGK, PIGL, PIGM, PIGN, PIGO, PIGP, PIGQ, PIGS, PIGT, PIGU, PIGV, PIGW, PIGX, PIGZ, PIH1D1, PIH1D2, PIK3AP1, PIK3C2A, PIK3C2B, PIK3CA, PIK3CB, PIK3IP1,
PIK3R1, PIK3R2, PIK3R3, PIK3R5, PIKFYVE, PIM1, PIM2, PIM3, PIMREG, PIN1, PINK1, PINX1, PIP4K2A, PIP4K2B, PIP4K2C, PIP4P1, PIP4P2, PIP5K1C, PIPOX, PISD, PITHD1, PITPNB, PITPNC1, PITPNM1, PITRM1,
PIWIL4, PJA1, PJA2, PKD1, PKD2L2, PKIA, PKIG, PKM, PKMYT1, PKN1, PKN2, PKNOX1, PKP2, PKP4, PLA2G15, PLA2G4B, PLA2G6, PLAA, PLAC8, PLAG1, PLAGL2, PLBD2, PLCB1, PLCB4, PLCD1,
PLCD3, PLCG1, PLCG2, PLCH1, PLCL2, PLCXD1, PLCXD2, PLD3, PLEC, PLEKHA1, PLEKHA2, PLEKHA3, PLEKHA8, PLEKHB1, PLEKHF1, PLEKHF2, PLEKHG1, PLEKHG2, PLEKHG4, PLEKHH1, PLEKHH3, PLEKHJ1, PLEKHM1, PLEKHM2, PLEKHM3,
PLEKHO1, PLEKHO2, PLGRKT, PLIN2, PLIN3, PLK1, PLK2, PLK3, PLK4, PLOD3, PLPBP, PLPP1, PLPP5, PLS1, PLSCR1, PLTP, PLXDC1, PLXNB1, PLXNC1, PM20D2, PMAIP1, PMEL, PMF1, PML, PMM1,
PMM2, PMPCA, PMPCB, PMS1, PMS2, PMVK, PNISR, PNKD, PNKP, PNMT, PNO1, PNP, PNPLA2, PNPLA4, PNPLA6, PNPLA7, PNPLA8, PNPT1, PNRC1, PNRC2, POC1A, POC1B, POC5, PODXL, POFUT1,
POFUT2, POFUT3, POGK, POGLUT3, POGZ, POLA1, POLD1, POLD2, POLD3, POLD4, POLDIP2, POLDIP3, POLE, POLE3, POLE4, POLG, POLG2, POLH, POLI, POLK, POLM, POLN, POLQ, POLR1A, POLR1B,
POLR1C, POLR1D, POLR1E, POLR1G, POLR1H, POLR2A, POLR2B, POLR2C, POLR2H, POLR2I, POLR2J, POLR2K, POLR2L, POLR2M, POLR3A, POLR3B, POLR3C, POLR3D, POLR3E, POLR3F, POLR3G, POLR3GL, POLR3H, POLR3K, POM121,
POM121C, POMGNT1, POMGNT2, POMP, PON2, PON3, POP1, POP4, POP5, POP7, POR, POT1, POU2AF1, POU2F1, POU2F2, POU4F1, PPA1, PPA2, PPAN, PPARA, PPARD, PPARGC1B, PPAT, PPCDC, PPCS,
PPDPF, PPFIA3, PPFIA4, PPFIBP1, PPHLN1, PPIA, PPIB, PPID, PPIE, PPIF, PPIG, PPIH, PPIL1, PPIL3, PPIL4, PPIL6, PPIP5K2, PPM1A, PPM1D, PPM1E, PPM1F, PPM1G, PPM1J, PPM1K, PPM1L,
PPM1M, PPP1CA, PPP1CB, PPP1CC, PPP1R11, PPP1R12A, PPP1R12B, PPP1R12C, PPP1R13B, PPP1R13L, PPP1R14B, PPP1R15A, PPP1R15B, PPP1R16B, PPP1R2, PPP1R21, PPP1R35, PPP1R37, PPP1R3B, PPP1R3D, PPP1R3E, PPP1R7, PPP1R8, PPP1R9B, PPP2CA,
PPP2CB, PPP2R1A, PPP2R1B, PPP2R2A, PPP2R2D, PPP2R3A, PPP2R3B, PPP2R3C, PPP2R5A, PPP2R5B, PPP2R5C, PPP2R5E, PPP3CA, PPP3CB, PPP3CC, PPP3R1, PPP4C, PPP4R1, PPP4R3A, PPP4R3B, PPP5C, PPP5D1P, PPP6C, PPP6R1, PPP6R2,
PPP6R3, PPRC1, PRADC1, PRAF2, PRAG1, PRC1, PRCC, PRCP, PRDM10, PRDM11, PRDM15, PRDM2, PRDM4, PRDM6, PRDM8, PRDX1, PRDX2, PRDX3, PRDX5, PRDX6, PRELID1, PRELID2, PRELID3A, PRELID3B, PREP,
PREPL, PRF1, PRH1, PRICKLE1, PRICKLE4, PRIM1, PRIM2, PRIMPOL, PRKAA1, PRKAB1, PRKAB2, PRKACA, PRKACB, PRKAG1, PRKAG2, PRKAR1A, PRKAR1B, PRKAR2B, PRKCB, PRKCE, PRKCH, PRKCI, PRKCSH, PRKCZ, PRKD2,
PRKD3, PRKN, PRKRIP1, PRKX, PRMT1, PRMT3, PRMT5, PRMT7, PRMT9, PRNP, PROCA1, PRORP, PROS1, PROSER1, PROSER3, PRPF18, PRPF19, PRPF3, PRPF31, PRPF38A, PRPF38B, PRPF39, PRPF40A, PRPF40B, PRPF6,
PRPS1, PRPSAP1, PRPSAP2, PRR11, PRR14, PRR14L, PRR3, PRR4, PRR5, PRR5-ARHGAP8, PRRC2C, PRRG2, PRRT3, PRRT4, PRSS12, PRSS27, PRTFDC1, PRTG, PRUNE1, PRXL2B, PSAT1, PSCA, PSD, PSD4, PSEN1,
PSIP1, PSMA1, PSMA2, PSMA3, PSMA4, PSMA6, PSMA7, PSMB1, PSMB10, PSMB3, PSMB4, PSMB5, PSMB7, PSMB8, PSMB9, PSMC1, PSMC2, PSMC3, PSMC3IP, PSMC4, PSMC5, PSMC6, PSMD10, PSMD11, PSMD12,
PSMD13, PSMD14, PSMD2, PSMD3, PSMD4, PSMD6, PSMD7, PSMD8, PSMD9, PSME1, PSME3, PSME4, PSMF1, PSMG1, PSMG2, PSMG3, PSMG4, PSPH, PSRC1, PSTK, PSTPIP1, PTAR1, PTBP1, PTBP2, PTBP3,
PTCD1, PTCD2, PTCD3, PTDSS2, PTEN, PTER, PTGER4, PTGES2, PTGES3, PTGES3L, PTGR2, PTK2, PTK2B, PTK6, PTK7, PTMA, PTOV1, PTP4A1, PTP4A2, PTPA, PTPDC1, PTPMT1, PTPN11, PTPN12, PTPN18,
PTPN22, PTPN23, PTPN4, PTPN6, PTPN7, PTPRA, PTPRE, PTPRK, PTPRM, PTPRN, PTPRU, PTRH1, PTRH2, PTRHD1, PTS, PTTG1, PTTG1IP, PUM1, PUM3, PURA, PURB, PUS1, PUS10, PUS3, PUS7,
PUS7L, PUSL1, PVRIG, PWWP2A, PWWP3A, PXDC1, PXK, PXMP2, PXN, PXT1, PXYLP1, PYCR2, PYCR3, PYM1, PYROXD1, PYURF, QDPR, QKI, QNG1, QPCTL, QRICH1, QSER1, QSOX1, QTGAL, QTMAN,
QTRT2, R3HCC1, R3HDM1, R3HDM2, RAB10, RAB11A, RAB11B, RAB11FIP1, RAB11FIP2, RAB11FIP3, RAB11FIP4, RAB12, RAB14, RAB15, RAB19, RAB1A, RAB1B, RAB20, RAB22A, RAB24, RAB27A, RAB28, RAB29, RAB2B, RAB30,
RAB33B, RAB35, RAB37, RAB39A, RAB3A, RAB3D, RAB3GAP2, RAB3IL1, RAB3IP, RAB40B, RAB40C, RAB4B, RAB5A, RAB5B, RAB5C, RAB5IF, RAB6A, RAB8A, RAB8B, RABAC1, RABEP1, RABEPK, RABGAP1L, RABGEF1, RABGGTA,
RABGGTB, RABIF, RABL2A, RABL2B, RABL6, RAC1, RAC2, RAC3, RACGAP1, RACK1, RAD1, RAD17, RAD18, RAD21, RAD23A, RAD23B, RAD50, RAD51, RAD51AP1, RAD51B, RAD51C, RAD51D, RAD52, RAD54L, RAD9A,
RAD9B, RAF1, RAG1, RAI1, RALA, RALB, RALBP1, RALGAPA2, RALGDS, RALGPS1, RALGPS2, RALY, RAN, RANBP1, RANBP10, RANBP2, RANBP3, RANBP6, RANBP9, RANGAP1, RANGRF, RAP1B, RAP1GAP2, RAP1GDS1, RAP2A,
RAP2B, RAP2C, RAPGEF1, RAPGEF2, RAPGEF3, RAPGEF5, RAPGEF6, RAPGEFL1, RAPH1, RARA, RARS1, RARS2, RASA1, RASA2, RASD1, RASD2, RASGEF1B, RASGRP1, RASGRP2, RASGRP3, RASL10B, RASL11A, RASL11B, RASSF1, RASSF3,
RASSF4, RASSF5, RASSF6, RAVER1, RAVER2, RB1, RB1CC1, RBBP4, RBBP5, RBBP6, RBBP7, RBBP8, RBCK1, RBFA, RBFOX2, RBIS, RBKS, RBL1, RBL2, RBM10, RBM11, RBM12B, RBM14, RBM15, RBM15B,
RBM17, RBM18, RBM19, RBM22, RBM23, RBM25, RBM27, RBM28, RBM3, RBM34, RBM39, RBM4, RBM42, RBM43, RBM45, RBM48, RBM4B, RBM5, RBM6, RBM7, RBM8A, RBMX2, RBMXL1, RBPJ, RBSN,
RC3H1, RCAN1, RCAN3, RCBTB1, RCBTB2, RCC1, RCC2, RCCD1, RCE1, RCHY1, RCL1, RCN1, RCN2, RCN3, RCOR1, RCOR2, RCOR3, RDH10, RDM1, REC8, RECQL, RECQL4, RECQL5, REEP3, REEP4

Transcription factor: BCL11B (BCL11 transcription factor B)
